MEAF6 (MYST/Esa1 associated factor 6)
Homo sapiens, TransmiR v3, ChIP-seq

Level 1: binding at a predicted promoter (420):
hsa-let-7a-3, hsa-let-7b, hsa-let-7f-2, hsa-let-7g, hsa-let-7i, hsa-mir-10392, hsa-mir-10393, hsa-mir-10394, hsa-mir-10395, hsa-mir-10396a, hsa-mir-10396b, hsa-mir-10397, hsa-mir-10399, hsa-mir-10400, hsa-mir-10401, hsa-mir-10522, hsa-mir-10523, hsa-mir-10525, hsa-mir-1179, hsa-mir-1180, hsa-mir-1181, hsa-mir-1205, hsa-mir-1206, hsa-mir-1207, hsa-mir-12114,
hsa-mir-12115, hsa-mir-12116, hsa-mir-12119, hsa-mir-12121, hsa-mir-12122, hsa-mir-12127, hsa-mir-12129, hsa-mir-12130, hsa-mir-12132, hsa-mir-12133, hsa-mir-12135, hsa-mir-1224, hsa-mir-1225, hsa-mir-1226, hsa-mir-1229, hsa-mir-1231, hsa-mir-1233-1, hsa-mir-1234, hsa-mir-1238, hsa-mir-1243, hsa-mir-1244-1, hsa-mir-1249, hsa-mir-1268b, hsa-mir-1271, hsa-mir-1277,
hsa-mir-128-1, hsa-mir-1282, hsa-mir-1284, hsa-mir-1288, hsa-mir-1289-1, hsa-mir-129-2, hsa-mir-1291, hsa-mir-1294, hsa-mir-1301, hsa-mir-1302-10, hsa-mir-1302-2, hsa-mir-1302-3, hsa-mir-1302-9, hsa-mir-1303, hsa-mir-1304, hsa-mir-1305, hsa-mir-1307, hsa-mir-1343, hsa-mir-135b, hsa-mir-1469, hsa-mir-146b, hsa-mir-148b, hsa-mir-153-1, hsa-mir-1538, hsa-mir-15a,
hsa-mir-15b, hsa-mir-16-1, hsa-mir-16-2, hsa-mir-17, hsa-mir-1843, hsa-mir-188, hsa-mir-18a, hsa-mir-190a, hsa-mir-191, hsa-mir-1915, hsa-mir-193b, hsa-mir-196b, hsa-mir-197, hsa-mir-1976, hsa-mir-19a, hsa-mir-19b-1, hsa-mir-20a, hsa-mir-21, hsa-mir-218-2, hsa-mir-219a-1, hsa-mir-2355, hsa-mir-23b, hsa-mir-24-1, hsa-mir-2467, hsa-mir-26a-1,
hsa-mir-26b, hsa-mir-27b, hsa-mir-28, hsa-mir-2909, hsa-mir-301a, hsa-mir-3064, hsa-mir-3115, hsa-mir-3126, hsa-mir-3127, hsa-mir-3134, hsa-mir-3136, hsa-mir-3140, hsa-mir-3146, hsa-mir-3153, hsa-mir-3155a, hsa-mir-3160-1, hsa-mir-3170, hsa-mir-3176, hsa-mir-3177, hsa-mir-3180-1, hsa-mir-3180-2, hsa-mir-3180-3, hsa-mir-3180-4, hsa-mir-3180-5, hsa-mir-3183,
hsa-mir-3184, hsa-mir-3188, hsa-mir-3191, hsa-mir-3193, hsa-mir-3195, hsa-mir-3197, hsa-mir-3198-2, hsa-mir-3199-1, hsa-mir-3199-2, hsa-mir-32, hsa-mir-3202-1, hsa-mir-320b-1, hsa-mir-320e, hsa-mir-330, hsa-mir-335, hsa-mir-339, hsa-mir-33a, hsa-mir-342, hsa-mir-346, hsa-mir-34a, hsa-mir-3605, hsa-mir-3610, hsa-mir-3611, hsa-mir-3613, hsa-mir-362,
hsa-mir-3648-1, hsa-mir-3648-2, hsa-mir-3650, hsa-mir-3652, hsa-mir-3658, hsa-mir-365a, hsa-mir-3661, hsa-mir-3662, hsa-mir-3665, hsa-mir-3677, hsa-mir-3678, hsa-mir-3692, hsa-mir-3714, hsa-mir-378a, hsa-mir-378d-2, hsa-mir-3908, hsa-mir-3912, hsa-mir-3913-1, hsa-mir-3913-2, hsa-mir-3919, hsa-mir-3922, hsa-mir-3973, hsa-mir-3975, hsa-mir-425, hsa-mir-4254,
hsa-mir-4292, hsa-mir-4296, hsa-mir-4304, hsa-mir-4329, hsa-mir-4427, hsa-mir-4434, hsa-mir-4440, hsa-mir-4441, hsa-mir-4442, hsa-mir-4444-1, hsa-mir-4453, hsa-mir-4466, hsa-mir-4469, hsa-mir-4470, hsa-mir-4473, hsa-mir-4474, hsa-mir-4479, hsa-mir-4480, hsa-mir-4500, hsa-mir-4505, hsa-mir-4514, hsa-mir-4522, hsa-mir-4523, hsa-mir-4530, hsa-mir-454,
hsa-mir-455, hsa-mir-4633, hsa-mir-4639, hsa-mir-4641, hsa-mir-4642, hsa-mir-4646, hsa-mir-4654, hsa-mir-4666a, hsa-mir-4667, hsa-mir-4668, hsa-mir-4669, hsa-mir-4672, hsa-mir-4677, hsa-mir-4680, hsa-mir-4683, hsa-mir-4687, hsa-mir-4688, hsa-mir-4691, hsa-mir-4697, hsa-mir-4701, hsa-mir-4706, hsa-mir-4712, hsa-mir-4714, hsa-mir-4722, hsa-mir-4724,
hsa-mir-4726, hsa-mir-4729, hsa-mir-4734, hsa-mir-4740, hsa-mir-4741, hsa-mir-4742, hsa-mir-4746, hsa-mir-4748, hsa-mir-4754, hsa-mir-4762, hsa-mir-4763, hsa-mir-4764, hsa-mir-4771-2, hsa-mir-4775, hsa-mir-4781, hsa-mir-4782, hsa-mir-4784, hsa-mir-4785, hsa-mir-4794, hsa-mir-4800, hsa-mir-4803, hsa-mir-483, hsa-mir-5003, hsa-mir-5009, hsa-mir-500a,
hsa-mir-500b, hsa-mir-501, hsa-mir-502, hsa-mir-5047, hsa-mir-5091, hsa-mir-5094, hsa-mir-5188, hsa-mir-5192, hsa-mir-532, hsa-mir-544b, hsa-mir-548aa-2, hsa-mir-548aq, hsa-mir-548as, hsa-mir-548au, hsa-mir-548f-2, hsa-mir-548h-3, hsa-mir-548j, hsa-mir-548n, hsa-mir-548v, hsa-mir-550a-2, hsa-mir-550a-3, hsa-mir-556, hsa-mir-5584, hsa-mir-5587, hsa-mir-563,
hsa-mir-564, hsa-mir-5690, hsa-mir-5692c-2, hsa-mir-5693, hsa-mir-5696, hsa-mir-5699, hsa-mir-5703, hsa-mir-572, hsa-mir-575, hsa-mir-580, hsa-mir-581, hsa-mir-582, hsa-mir-583, hsa-mir-585, hsa-mir-586, hsa-mir-589, hsa-mir-601, hsa-mir-604, hsa-mir-605, hsa-mir-607, hsa-mir-6073, hsa-mir-6081, hsa-mir-6084, hsa-mir-6090, hsa-mir-611,
hsa-mir-612, hsa-mir-6125, hsa-mir-6129, hsa-mir-613, hsa-mir-6132, hsa-mir-616, hsa-mir-620, hsa-mir-629, hsa-mir-630, hsa-mir-632, hsa-mir-634, hsa-mir-638, hsa-mir-640, hsa-mir-641, hsa-mir-644a, hsa-mir-6505, hsa-mir-6511a-1, hsa-mir-6511a-2, hsa-mir-6511b-1, hsa-mir-6516, hsa-mir-6529, hsa-mir-658, hsa-mir-659, hsa-mir-660, hsa-mir-664b,
hsa-mir-670, hsa-mir-6720, hsa-mir-6724-1, hsa-mir-6724-2, hsa-mir-6724-3, hsa-mir-6724-4, hsa-mir-6726, hsa-mir-6727, hsa-mir-6728, hsa-mir-6730, hsa-mir-6743, hsa-mir-6745, hsa-mir-6747, hsa-mir-6749, hsa-mir-675, hsa-mir-6750, hsa-mir-6754, hsa-mir-6755, hsa-mir-6759, hsa-mir-6760, hsa-mir-6763, hsa-mir-6764, hsa-mir-6770-1, hsa-mir-6770-2, hsa-mir-6770-3,
hsa-mir-6779, hsa-mir-6782, hsa-mir-6786, hsa-mir-6793, hsa-mir-6798, hsa-mir-6799, hsa-mir-6801, hsa-mir-6802, hsa-mir-6803, hsa-mir-6804, hsa-mir-6805, hsa-mir-6807, hsa-mir-6808, hsa-mir-6816, hsa-mir-6818, hsa-mir-6819, hsa-mir-6821, hsa-mir-6829, hsa-mir-6839, hsa-mir-6842, hsa-mir-6847, hsa-mir-6853, hsa-mir-6859-2, hsa-mir-6861, hsa-mir-6869,
hsa-mir-6875, hsa-mir-6876, hsa-mir-6879, hsa-mir-6880, hsa-mir-6882, hsa-mir-6886, hsa-mir-6888, hsa-mir-6889, hsa-mir-6893, hsa-mir-6894, hsa-mir-6895, hsa-mir-7-2, hsa-mir-7106, hsa-mir-7112, hsa-mir-7113, hsa-mir-7150, hsa-mir-7157, hsa-mir-718, hsa-mir-760, hsa-mir-769, hsa-mir-7703, hsa-mir-7704, hsa-mir-7705, hsa-mir-7706, hsa-mir-7845,
hsa-mir-7846, hsa-mir-8063, hsa-mir-8064, hsa-mir-8069-1, hsa-mir-8076, hsa-mir-8077, hsa-mir-8078, hsa-mir-8082, hsa-mir-8089, hsa-mir-922, hsa-mir-92a-1, hsa-mir-935, hsa-mir-937, hsa-mir-938, hsa-mir-940, hsa-mir-9718, hsa-mir-98, hsa-mir-9851, hsa-mir-9898, hsa-mir-9903

Level 2: binding at a promoter supported by high-throughput data (314):
hsa-mir-6859-1, hsa-mir-591, hsa-mir-3179-4, hsa-mir-6070, hsa-mir-6836, hsa-mir-6859-3, hsa-mir-4449, hsa-mir-103a-1, hsa-mir-6734, hsa-mir-4720, hsa-mir-671, hsa-mir-6831, hsa-mir-101-1, hsa-mir-1248, hsa-mir-6776, hsa-mir-548c, hsa-mir-130a, hsa-mir-3609, hsa-mir-4749, hsa-let-7d, hsa-mir-1273f, hsa-mir-151a, hsa-mir-4681, hsa-mir-3655, hsa-mir-6852,
hsa-mir-6514, hsa-mir-4755, hsa-mir-617, hsa-mir-3682, hsa-mir-6865, hsa-mir-593, hsa-mir-1227, hsa-mir-23a, hsa-mir-600, hsa-mir-3121, hsa-mir-6777, hsa-mir-326, hsa-mir-93, hsa-mir-3941, hsa-mir-6509, hsa-mir-5583-2, hsa-mir-5706, hsa-mir-5089, hsa-mir-24-2, hsa-mir-3162, hsa-mir-5586, hsa-mir-548am, hsa-mir-4651, hsa-mir-4657, hsa-mir-29c,
hsa-mir-5191, hsa-mir-6742, hsa-mir-155, hsa-mir-4448, hsa-mir-3618, hsa-mir-548k, hsa-mir-7111, hsa-mir-3614, hsa-mir-4797, hsa-mir-3978, hsa-mir-3135a, hsa-mir-4695, hsa-mir-624, hsa-mir-6769a, hsa-mir-5194, hsa-mir-7-1, hsa-mir-1537, hsa-mir-6775, hsa-mir-3680-1, hsa-mir-6828, hsa-mir-559, hsa-mir-3173, hsa-mir-3181, hsa-mir-6774, hsa-mir-6762,
hsa-mir-6075, hsa-mir-555, hsa-mir-186, hsa-mir-1254-1, hsa-mir-4723, hsa-mir-4676, hsa-mir-4534, hsa-mir-30b, hsa-mir-8073, hsa-mir-1306, hsa-mir-5582, hsa-mir-6820, hsa-mir-2110, hsa-mir-6741, hsa-mir-4315-2, hsa-mir-3671, hsa-mir-2278, hsa-mir-939, hsa-mir-6837, hsa-mir-5090, hsa-mir-4632, hsa-mir-4499, hsa-mir-4787, hsa-mir-590, hsa-mir-548ar,
hsa-mir-6079, hsa-mir-6735, hsa-mir-30c-2, hsa-mir-4263, hsa-mir-33b, hsa-mir-345, hsa-mir-4467, hsa-mir-548a-3, hsa-mir-3164, hsa-mir-1914, hsa-mir-6513, hsa-mir-652, hsa-mir-941-4, hsa-mir-3939, hsa-mir-7108, hsa-mir-6844, hsa-mir-3138, hsa-mir-941-5, hsa-mir-5096, hsa-mir-618, hsa-mir-1273g, hsa-mir-4804, hsa-mir-1302-11, hsa-mir-4779, hsa-mir-576,
hsa-mir-103a-2, hsa-mir-1204, hsa-mir-6892, hsa-mir-6797, hsa-mir-6862-1, hsa-mir-8072, hsa-mir-6732, hsa-mir-4317, hsa-mir-1908, hsa-mir-6740, hsa-mir-3198-1, hsa-mir-887, hsa-mir-548o-2, hsa-mir-548e, hsa-mir-558, hsa-mir-107, hsa-mir-548al, hsa-mir-561, hsa-mir-6840, hsa-mir-1909, hsa-mir-5095, hsa-mir-6761, hsa-mir-4751, hsa-mir-30d, hsa-mir-30e,
hsa-mir-7854, hsa-mir-6827, hsa-mir-4698, hsa-mir-8085, hsa-mir-4733, hsa-mir-762, hsa-mir-4777, hsa-mir-7161, hsa-mir-4738, hsa-mir-941-1, hsa-mir-6748, hsa-mir-5588, hsa-let-7f-1, hsa-mir-4658, hsa-mir-4663, hsa-mir-4665, hsa-mir-1182, hsa-mir-3907, hsa-mir-4715, hsa-mir-8075, hsa-mir-548ao, hsa-mir-3936, hsa-mir-636, hsa-mir-29b-2, hsa-mir-6862-2,
hsa-mir-5581, hsa-mir-6830, hsa-mir-6758, hsa-mir-6871, hsa-mir-1281, hsa-mir-619, hsa-mir-4753, hsa-mir-3680-2, hsa-mir-1910, hsa-mir-22, hsa-mir-4635, hsa-mir-30c-1, hsa-mir-196a-2, hsa-mir-5001, hsa-mir-6825, hsa-mir-708, hsa-mir-3654, hsa-mir-5006, hsa-mir-3158-1, hsa-mir-6739, hsa-mir-4637, hsa-mir-4799, hsa-mir-3684, hsa-mir-7110, hsa-mir-30a,
hsa-mir-6515, hsa-mir-6811, hsa-mir-27a, hsa-mir-4745, hsa-mir-1285-1, hsa-mir-4517, hsa-mir-548t, hsa-mir-6504, hsa-mir-3174, hsa-mir-1273d, hsa-mir-4786, hsa-mir-486-1, hsa-mir-548d-1, hsa-mir-597, hsa-mir-578, hsa-mir-6738, hsa-mir-6848, hsa-mir-6832, hsa-mir-765, hsa-mir-1913, hsa-mir-3151, hsa-mir-621, hsa-mir-1256, hsa-mir-3688-2, hsa-mir-1178,
hsa-mir-320b-2, hsa-mir-5579, hsa-mir-6778, hsa-mir-4422, hsa-mir-6849, hsa-mir-6850, hsa-mir-647, hsa-mir-6783, hsa-mir-761, hsa-mir-6822, hsa-mir-4647, hsa-mir-6512, hsa-mir-6733, hsa-mir-4421, hsa-mir-3615, hsa-mir-941-3, hsa-mir-3607, hsa-mir-4503, hsa-mir-26a-2, hsa-mir-5697, hsa-mir-1290, hsa-mir-3619, hsa-mir-569, hsa-let-7a-1, hsa-mir-1273c,
hsa-mir-766, hsa-mir-551b, hsa-mir-4515, hsa-mir-423, hsa-mir-3128, hsa-mir-6856, hsa-mir-4306, hsa-mir-548s, hsa-mir-744, hsa-mir-6500, hsa-mir-6751, hsa-mir-6766, hsa-mir-3940, hsa-mir-6864, hsa-mir-3616, hsa-mir-4721, hsa-mir-1292, hsa-mir-3179-1, hsa-mir-3150a, hsa-mir-4700, hsa-mir-1276, hsa-mir-4312, hsa-mir-6767, hsa-mir-637, hsa-mir-4458,
hsa-mir-4519, hsa-mir-1825, hsa-mir-941-2, hsa-mir-579, hsa-mir-10b, hsa-mir-4655, hsa-mir-6835, hsa-mir-198, hsa-mir-6789, hsa-mir-3133, hsa-mir-4766, hsa-mir-340, hsa-mir-3116-1, hsa-mir-4747, hsa-mir-933, hsa-mir-106b, hsa-mir-3620, hsa-mir-1296, hsa-mir-6874, hsa-mir-562, hsa-mir-4326, hsa-mir-1255b-2, hsa-mir-4758, hsa-mir-4761, hsa-mir-25,
hsa-mir-4511, hsa-mir-648, hsa-mir-3666, hsa-mir-924, hsa-mir-623, hsa-mir-3679, hsa-mir-5088, hsa-mir-7976, hsa-mir-943, hsa-mir-4653, hsa-mir-4498, hsa-mir-3657, hsa-mir-4644, hsa-mir-553
